Organism: Homo sapiens
Source: miEAA, isomiRdb Tissue specific mature

microRNAs (93):
hsa-let-7c-3p hsa-miR-101-5p hsa-miR-10394-3p hsa-miR-103a-1-5p hsa-miR-106a-5p hsa-miR-1203 hsa-miR-12121 hsa-miR-1229-3p hsa-miR-122b-3p hsa-miR-1236-5p hsa-miR-1249-3p hsa-miR-1260a hsa-miR-1260b hsa-miR-1268a hsa-miR-1268b hsa-miR-1281 hsa-miR-1343-3p hsa-miR-135a-5p hsa-miR-138-1-3p hsa-miR-181a-5p hsa-miR-181b-2-3p hsa-miR-190a-3p hsa-miR-190a-5p hsa-miR-195-5p hsa-miR-203b-5p
hsa-miR-208a-3p hsa-miR-222-5p hsa-miR-29a-5p hsa-miR-29b-2-5p hsa-miR-29b-3p hsa-miR-29c-5p hsa-miR-3065-5p hsa-miR-30a-5p hsa-miR-30b-3p hsa-miR-30b-5p hsa-miR-30c-5p hsa-miR-31-3p hsa-miR-3129-5p hsa-miR-3135b hsa-miR-3191-5p hsa-miR-32-3p hsa-miR-328-5p hsa-miR-33a-3p hsa-miR-3529-3p hsa-miR-3652 hsa-miR-3688-3p hsa-miR-374c-3p hsa-miR-3923 hsa-miR-3976 hsa-miR-4286
hsa-miR-4448 hsa-miR-450b-3p hsa-miR-455-3p hsa-miR-4656 hsa-miR-4680-5p hsa-miR-4683 hsa-miR-4709-3p hsa-miR-489-3p hsa-miR-505-3p hsa-miR-506-5p hsa-miR-5100 hsa-miR-5187-3p hsa-miR-545-3p hsa-miR-548ap-5p hsa-miR-548c-3p hsa-miR-548j-5p hsa-miR-551b-3p hsa-miR-5581-5p hsa-miR-5698 hsa-miR-590-3p hsa-miR-607 hsa-miR-615-3p hsa-miR-619-5p hsa-miR-629-3p hsa-miR-642a-5p
hsa-miR-653-3p hsa-miR-660-3p hsa-miR-660-5p hsa-miR-664a-3p hsa-miR-6769b-5p hsa-miR-6779-3p hsa-miR-6786-5p hsa-miR-6796-5p hsa-miR-6820-3p hsa-miR-6839-5p hsa-miR-6840-5p hsa-miR-6855-5p hsa-miR-7-2-3p hsa-miR-7-5p hsa-miR-7854-3p hsa-miR-877-3p hsa-miR-98-3p hsa-miR-9902

microRNA set: urine specific
